# tRNA methyltransferase activator activity

Organism: Sus scrofa
Source: Gene Ontology annotations
Aspect: molecular function
Evidence codes: IBA biological aspect of ancestor; IEA electronic annotation

Binds to and increases the activity of a methyltransferase.

Genes annotated directly (1):
- TRMT112 (tRNA methyltransferase activator subunit 11-2): enables, IBA; IEA

Identifier: GO:0141106
Parent terms: is a enzyme activator activity; is a methyltransferase regulator activity
